Cell type: Epidermal cells, Brain
Species: Danio rerio
Database: singleCellBase
Papers: Emergence of Neuronal Diversity during Vertebrate Brain Development
Tissue: Brain

Markers, PMID 33068532 (2):
- cldni (claudin i)
- epcam (epithelial cell adhesion molecule)
